ABC-type xenobiotic transporter activity
Mus musculus, Gene Ontology annotations

Catalysis of the reaction: ATP + H2O + xenobiotic(in) = ADP + phosphate + xenobiotic(out).

Identifier: GO:0008559
Synonyms: ATP-dependent xenobiotic transmembrane transporter activity; xenobiotic transmembrane transporting ATPase activity
Parent terms: is a xenobiotic transmembrane transporter activity; is a ABC-type transporter activity
Aspect: molecular function
Evidence codes: EXP inferred from experiment; IBA biological aspect of ancestor; IEA electronic annotation; ISO sequence orthology; ISS sequence or structural similarity

Genes annotated directly (11):
- Abca8a (ATP-binding cassette, sub-family A member 8a): enables, ISS; ISO
- Abcc10 (ATP-binding cassette, sub-family C member 10): enables, IEA; ISS; IBA; ISO
- Abcg2 (ATP binding cassette subfamily G member 2 (Junior blood group)): enables, EXP PMID:10485464; EXP PMID:12477054; IEA; ISO
- Abcc3 (ATP-binding cassette, sub-family C member 3): enables, IEA; ISS; IBA; ISO
- Abcg3 (ATP binding cassette subfamily G member 3): enables, ISO
- Abcb11 (ATP-binding cassette, sub-family B member 11): enables, ISS; ISO; IEA
- Abcc6 (ATP-binding cassette, sub-family C member 6): enables, ISO; IEA
- Abcc2 (ATP-binding cassette, sub-family C member 2): enables, IEA; ISS; IBA; ISO
- Abcc1 (ATP-binding cassette, sub-family C member 1): enables, EXP PMID:9359705; IEA; ISS; IBA; 1 more
- Abcc4 (ATP-binding cassette, sub-family C member 4): enables, IEA; ISO
- Abca8b (ATP-binding cassette, sub-family A member 8b): enables, ISO; ISS; IEA

Genes annotated directly: enables, IEA; ISS; ISO (6):
- Abca3 (ATP-binding cassette, sub-family A member 3)
- Abcb1a (ATP-binding cassette, sub-family B member 1A)
- Abcb1b (ATP-binding cassette, sub-family B member 1B)
- Abcb5 (ATP-binding cassette, sub-family B member 5)
- Abcc5 (ATP-binding cassette, sub-family C member 5)
- Ralbp1 (ralA binding protein 1)
